terminal button organization
Canis lupus familiaris, Gene Ontology annotations

A process that is carried out at the cellular level which results in the assembly, arrangement of constituent parts, or disassembly of a terminal button. A terminal button is the terminal inflated portion of the axon, containing the specialized apparatus necessary to release neurotransmitters.

Identifier: GO:0072553
Synonyms: bouton organization; presynaptic bouton organization; synaptic bouton organization; terminal bouton organization; terminal button organisation
Parent terms: is a presynapse organization
Aspect: biological process
Evidence codes: IEA electronic annotation

Genes annotated directly (1):
- NLGN1 (neuroligin 1): involved in, IEA
